Set: TG(18:3(6Z,9Z,12Z)/18:4(6Z,9Z,12Z,15Z)/22:4(7Z,10Z,13Z,16Z))
Species: Homo sapiens
Database: Harmonizome dataset HMDB Metabolites of Enzymes
Link: http://www.hmdb.ca/metabolites/HMDB53186
Set type: metabolite
Association: protein-metabolite associations by manual literature curation
Measurement: association by literature curation

Genes (34):
CPT1B, APOB, MOGAT1, LIPA, DGAT2, CES1, LIPE, CPT1A, MGLL, CETP, APOA5, APOE, LIPF, MTTP, PNLIPRP2, MOGAT2, CPT2, CD36, PNPLA4, APOA4, PNLIPRP1, PLB1, MOGAT3, LIPC, APOA1,
LIPG, DGAT1, CEL, PNLIP, P4HB, PNPLA3, APOC3, LPL, SLC27A1
